Organism: Homo sapiens
Source: Harmonizome dataset Pathway Commons Protein-Protein Interactions
Set type: interacting protein
Association: protein-protein associations from low-throughput or high-throughput protein-protein interaction data
Measurement: association by data aggregation

Genes (25):
CDC42, GNB1, GNG2, NRF1, RAC1, RAC2, RAC3, RHOA, RHOB, RHOBTB1, RHOBTB2, RHOC, RHOD, RHOF, RHOG, RHOH, RHOJ, RHOQ, RHOT1, RHOT2, RHOU, RHOV, TAF10, TERF1, UBC

Gene list: ARHGEF18
Rho/Rac guanine nucleotide exchange factor (GEF) 18. Rho GTPases are GTP binding proteins that regulate a wide spectrum of cellular functions. These cellular processes include cytoskeletal rearrangements, gene transcription, cell growth and motility. Activation of Rho GTPases is under the direct control of guanine nucleotide exchange factors (GEFs). The protein encoded by this gene is a guanine nucleotide exchange factor and belongs to the Rho GTPase GFE family. Family members share a common feature, a Dbl (DH) homology domain followed by a pleckstrin (PH) homology domain. Alternatively spliced transcript variants encoding different isoforms have been identified. [provided by RefSeq, Oct 2008] (NCBI Entrez Gene Database, 23370)
Link: http://www.ncbi.nlm.nih.gov/gene/23370
